PMC10870057__F1
Homo sapiens, Harmonizome dataset PFOCR Pathway Figure Associations 2024

Molecular regulatory mechanism of dormant cancer cells (Pathway Figure Optical Character Recognition, )

Study: PMC10870057
Link: https://pfocr.wikipathways.org/figures/PMC10870057__F1.html
Set type: pathway
Association: protein-pathway associations extracted from figures in published literature
Measurement: association by literature curation

Genes (9):
RGS2, MTOR, CDC42, PLK4, BMP7, PCNA, CCL5, BDH2, APC
